GO term: organelle fusion
Species: Canis lupus familiaris
Database: Gene Ontology annotations
Description: The creation of a single organelle from two or more organelles.
Identifier: GO:0048284
Parent terms: is a organelle organization
Child terms with annotated genes: mitochondrial fusion (18); organelle membrane fusion (78); vacuole fusion (2); lipid droplet fusion (5)
Aspect: biological process
Evidence codes: IBA biological aspect of ancestor; IEA electronic annotation

Genes annotated directly (3):
- STX4 (syntaxin 4): involved in, IEA
- VPS11 (VPS11 core subunit of CORVET and HOPS complexes): involved in, IBA; IEA
- VPS18 (VPS18 core subunit of CORVET and HOPS complexes): involved in, IEA

Further genes annotated to more specific terms (100):
A0A8I3RTL1, A0A8I3RU45, A0A8I3S4Q3, ANKFY1, ARL8B, ATL1, ATL2, ATP13A2, BAX, BCL2A1, BNIP1, C9orf72, CAV2, CHMP3, CIDEA, CIDEB, CIDEC, CLN3, DYSF, EPG5, FUNDC1, GDAP1, GOSR1, GOSR2, LDAH,
LOC102156509, LOC119866770, MCL1, MFN1, MFN2, MIGA1, MIGA2, MIMS1, MYH9, NEXN, NKD2, OPA1, PARL, PIKFYVE, PIP4K2A, PIP4K2B, PLD6, RAB20, RAB29, RAB2A, RAB32, RAB38, RAB39A, RAB4B, RAB7A,
RAB7B, RCC1L, RUBCNL, RUFY4, SIRT3, SNAP23, SNAP25, SNAP29, SNAP47, SNCA, SOX30, STOML2, STX10, STX11, STX12, STX16, STX17, STX19, STX1A, STX1B, STX2, STX3, STX5, STX6, STX7,
STX8, STXBP2, SYT11, SYT4, SYT7, TGFBRAP1, USO1, USP30, UVRAG, VAMP4, VAMP7, VAMP8, VCPIP1, VPS16, VPS33A, VPS39, VPS41, VPS4A, VPS8, VTI1A, VTI1B, YIPF4, YIPF5, YIPF7, YKT6
